# Echovirus E27 2C

Organism: Homo sapiens
Source: Enrichr library Virus-Host PPI P-HIPSTer 2020
Set type: human proteins that interact, or are predicted to interact, with a virus or viral protein
Resource: http://phipster.org/

Genes (44):
YWHAH, FN1, DYNC1H1, RAD23B, STAT3, YWHAB, MCM7, YWHAZ, DNAH12, SFN, BRCA1, PEX1, PSMC4, STAT1, MCM5, ATM, NOTCH1, SPG7, CD55, BCS1L, PSMC1, YWHAG, TERF1, PAICS, YWHAE,
PSMC6, AFG2B, SRC, CLPB, GRB2, TK1, CXADR, PSMC2, YWHAQ, TERF2, TAP2, TP53, UBD, KATNAL2, PSMC3, FIGNL1, VCP, DNAH3, UBC
